Lysosome
Mus musculus, miEAA, KEGG mature

microRNAs (199):
mmu-miR-129-5p, mmu-miR-743b-3p, mmu-miR-425-5p, mmu-miR-590-3p, mmu-miR-298-5p, mmu-miR-453, mmu-miR-1896, mmu-miR-1843a-3p, mmu-miR-665-3p, mmu-miR-302a-3p, mmu-miR-5103, mmu-miR-10b-5p, mmu-miR-1193-5p, mmu-miR-1958, mmu-miR-466f-5p, mmu-miR-466f-3p, mmu-miR-3089-5p, mmu-miR-3093-5p, mmu-miR-690, mmu-miR-688, mmu-miR-582-5p, mmu-miR-302b-3p, mmu-miR-302d-3p, mmu-miR-16-5p, mmu-miR-466p-5p,
mmu-miR-680, mmu-miR-592-5p, mmu-miR-3074-5p, mmu-miR-882, mmu-miR-297a-5p, mmu-miR-26a-5p, mmu-miR-3470a, mmu-miR-34b-5p, mmu-miR-1907, mmu-miR-193b-3p, mmu-miR-758-3p, mmu-miR-1946a, mmu-miR-466i-5p, mmu-miR-150-5p, mmu-miR-329-3p, mmu-miR-338-3p, mmu-miR-324-3p, mmu-miR-17-5p, mmu-miR-466l-5p, mmu-miR-369-3p, mmu-miR-3077-3p, mmu-miR-340-5p, mmu-miR-3064-5p, mmu-miR-343, mmu-miR-1962,
mmu-miR-5127, mmu-miR-181a-5p, mmu-miR-467g, mmu-miR-466a-5p, mmu-miR-7b-5p, mmu-miR-495-3p, mmu-miR-1971, mmu-miR-451a, mmu-miR-136-5p, mmu-miR-145a-5p, mmu-miR-5101, mmu-miR-3087-3p, mmu-miR-291a-3p, mmu-miR-532-5p, mmu-miR-297b-5p, mmu-miR-30e-5p, mmu-miR-878-3p, mmu-miR-669b-5p, mmu-miR-1839-5p, mmu-miR-344e-3p, mmu-miR-1198-5p, mmu-miR-3064-3p, mmu-miR-362-5p, mmu-miR-142a-5p, mmu-miR-15a-5p,
mmu-miR-743a-3p, mmu-miR-546, mmu-miR-344f-5p, mmu-miR-449b, mmu-miR-539-5p, mmu-miR-574-5p, mmu-miR-344-3p, mmu-miR-339-5p, mmu-miR-344c-3p, mmu-miR-378b, mmu-miR-185-5p, mmu-miR-434-3p, mmu-miR-511-5p, mmu-miR-466o-3p, mmu-miR-7a-5p, mmu-miR-292a-5p, mmu-miR-466d-3p, mmu-miR-362-3p, mmu-let-7b-5p, mmu-miR-3102-3p, mmu-miR-374b-5p, mmu-miR-3082-5p, mmu-miR-804, mmu-miR-1981-5p, mmu-miR-295-3p,
mmu-miR-344d-3p, mmu-miR-181b-5p, mmu-miR-1967, mmu-miR-706, mmu-miR-212-3p, mmu-miR-3076-3p, mmu-miR-297c-5p, mmu-miR-139-5p, mmu-miR-694, mmu-miR-24-3p, mmu-miR-1306-5p, mmu-miR-3097-3p, mmu-miR-5125, mmu-miR-125b-5p, mmu-miR-1199-5p, mmu-miR-709, mmu-miR-410-3p, mmu-miR-181c-5p, mmu-miR-193a-3p, mmu-miR-181d-5p, mmu-miR-466a-3p, mmu-miR-717, mmu-miR-290a-5p, mmu-miR-3075-5p, mmu-miR-15b-5p,
mmu-miR-466d-5p, mmu-miR-1843b-5p, mmu-miR-379-5p, mmu-miR-449a-5p, mmu-miR-322-5p, mmu-miR-764-3p, mmu-miR-5135, mmu-miR-27a-3p, mmu-miR-466f, mmu-miR-199b-3p, mmu-miR-34a-5p, mmu-miR-466k, mmu-miR-149-5p, mmu-miR-132-3p, mmu-miR-759, mmu-miR-3057-5p, mmu-miR-466m-3p, mmu-miR-875-3p, mmu-miR-3066-5p, mmu-miR-297b-3p, mmu-miR-1943-5p, mmu-miR-5114, mmu-miR-378a-3p, mmu-miR-466e-3p, mmu-miR-488-3p,
mmu-miR-1946b, mmu-miR-105, mmu-miR-1187, mmu-miR-199a-3p, mmu-miR-466n-3p, mmu-miR-3110-5p, mmu-miR-871-5p, mmu-miR-124-3p, mmu-miR-294-3p, mmu-miR-216a-5p, mmu-miR-3076-5p, mmu-miR-1192, mmu-miR-1930-5p, mmu-miR-669n, mmu-miR-3470b, mmu-miR-466i-3p, mmu-miR-320-3p, mmu-miR-301b-3p, mmu-miR-153-3p, mmu-miR-195a-5p, mmu-miR-9-5p, mmu-miR-669f-3p, mmu-miR-1195, mmu-miR-1953, mmu-miR-129-1-3p,
mmu-miR-3085-3p, mmu-miR-467f, mmu-miR-3473c, mmu-miR-449c-5p, mmu-miR-223-3p, mmu-miR-466e-5p, mmu-miR-10a-5p, mmu-miR-3062-5p, mmu-miR-129-2-3p, mmu-miR-490-3p, mmu-miR-3109-3p, mmu-miR-677-5p, mmu-miR-3089-3p, mmu-miR-1843a-5p, mmu-miR-669m-3p, mmu-miR-374c-5p, mmu-miR-541-5p, mmu-miR-485-5p, mmu-miR-34c-5p, mmu-miR-448-5p, mmu-miR-3473a, mmu-miR-511-3p, mmu-miR-19b-3p, mmu-miR-497a-5p
